# galactosemia

Organism: Homo sapiens
Source: DISEASES (Jensen lab), knowledge channel; confidence from 1 to 5

A carbohydrate metabolic disorder that involves a defect in galactose metabolism resulting in toxic levels of galactose 1-phosphate in various tissues.

Genes annotated directly (3):
- GALK1 (galactokinase 1): confidence 5, MedlinePlus
- GALE (UDP-galactose-4-epimerase): confidence 5, MedlinePlus
- GALT (galactose-1-phosphate uridylyltransferase): confidence 5, MedlinePlus

Identifier: DOID:9870
Synonyms: DEFICIENCY OF UDPGLUCOSE-HEXOSE-1-PHOSPHATE URIDYLYLTRANSFERASE; galactosaemia; galactose intolerance; galactosemias; UDPGlucose Hexose 1 Phosphate Uridylyltransferase Deficiency; UTP Hexose 1 Phosphate Uridylyltransferase Deficiency
Parent terms: is a carbohydrate metabolic disorder; is a Metabolic Brain Diseases, Inborn
